# non-obstructive azoospermia

Organism: Homo sapiens
Source: Harmonizome dataset GWASdb SNP-Phenotype Associations
Set type: phenotype
Association: gene-phenotype associations by manual GWAS curation
Measurement: genetic association by data aggregation from genome-wide association and other genetic association studies

Absence of any measurable level of sperm in his semen, resulting from a defect in the production of spermatozoa in the testes. Can be differentiated from obstructive azoospermia on the basis of testicular biopsy. (Human Phenotype Ontology, HP_0011961)

Genes (26):
- PTK2 (protein tyrosine kinase 2)
- CHSY1 (chondroitin sulfate synthase 1)
- CFB (complement factor B)
- HLA-DRA (major histocompatibility complex, class II, DR alpha)
- TDRKH (tudor and KH domain containing)
- TSBP1 (testis expressed basic protein 1)
- FAT1 (FAT atypical cadherin 1)
- NALF1 (NALCN channel auxiliary factor 1)
- BTNL2 (butyrophilin like 2)
- MOBP (myelin associated oligodendrocyte basic protein)
- SOX5 (SRY-box transcription factor 5)
- LOC100289473 (cytoskeleton associated protein 2-like pseudogene)
- PTPRD (protein tyrosine phosphatase receptor type D)
- GALNT12 (polypeptide N-acetylgalactosaminyltransferase 12)
- SLCO5A1 (solute carrier organic anion transporter family member 5A1)
- MARCO (macrophage receptor with collagenous structure)
- ESR2 (estrogen receptor 2)
- ANAPC4 (anaphase promoting complex subunit 4)
- ASTN2 (astrotactin 2)
- NOTCH4 (notch receptor 4)
- AOX2P (aldehyde oxidase 2, pseudogene)
- DNAH10 (dynein axonemal heavy chain 10)
- OR56A4 (olfactory receptor family 56 subfamily A member 4)
- PHF2P1 (PHD finger protein 2 pseudogene 1)
- LHFPL3 (LHFPL tetraspan subfamily member 3)
- TSNARE1 (t-SNARE domain containing 1)

Link: http://jjwanglab.org/gwasdb/gwasdb2/gwasdb2/go_trait/HP:0011961
